Organism: Homo sapiens
Source: DSigDB
Evidence: approved drug, PubChem bioassay activity

Targets (7):
- ADRB1 (adrenoceptor beta 1)
- ADRB2 (adrenoceptor beta 2)
- DRD3 (dopamine receptor D3)
- GFER (growth factor, augmenter of liver regeneration)
- HSP90AA1 (heat shock protein 90 alpha family class A member 1)
- KCNH2 (potassium voltage-gated channel subfamily H member 2): Potency 3.5481 uM
- SLC5A7 (solute carrier family 5 member 7): IC50 0.120627 uM; IC50 0.208454 uM

Compound: Dobutamine hydrochloride
